# GOBP_EMBRYONIC_DIGIT_MORPHOGENESIS

Organism: Homo sapiens
Source: MSigDB 2026.2.Hs, GO biological process

embryonic digit morphogenesis

Members (23):
CREBBP, ECE1, GLI3, HDAC1, HDAC2, IHH, INTU, MAP3K20, MSX1, NOG, OSR1, OSR2, PRICKLE1, SALL1, SHH, SMAD4, TBX2, TBX3, TMEM107, TWIST1, WDPCP, WNT7A, ZBTB16

Exact source: GO:0042733
